abnormal renin activity
Mus musculus, Mouse Genome Informatics, Mammalian Phenotype annotations of single-gene genotypes

altered ability of this enzyme to cleave angiotensionogen and create angiotensin I

Identifier: MP:0005581
Synonyms: abnormal angiotensionogenase activity
Parent terms: is a abnormal enzyme/coenzyme activity
Child terms with annotated genes: increased renin activity (13); decreased renin activity (3)

Genes whose perturbation gives this phenotype (4):
- Crim1 (cysteine rich transmembrane BMP regulator 1): Crim1<Gt(KST264)Byg>/Crim1<Gt(KST264)Byg> PMID:19776720
- Ptger2 (prostaglandin E receptor 2 (subtype EP2)): Ptger2<tm2Bhk>/Ptger2<tm2Bhk> PMID:10359563
- Vdr (vitamin D (1,25-dihydroxyvitamin D3) receptor): Vdr<tm1Mbd>/Vdr<tm1Mbd> PMID:17275289
- Nppa (natriuretic peptide type A): Nppa<tm1Unc>/Nppa<tm1Unc> PMID:9458926

Further genes annotated to more specific terms (15):
Slc12a1 Ace Or51e1 Klhl3 Nr3c1 Vav2 Slc5a2 Agtr1a Nr3c2 Vav3 Ptger1 Gata5 Drd3 Nos2 Cyp11b2
